magnesium ion homeostasis
Xenopus laevis, Gene Ontology annotations

Any process involved in the maintenance of an internal steady state of magnesium ions within an organism or cell.

Identifier: GO:0010960
Parent terms: is a monoatomic cation homeostasis; is a inorganic ion homeostasis
Aspect: biological process
Evidence codes: IEA electronic annotation

Genes annotated directly: acts upstream of or within, IEA (4):
cnnm4.L, cnnm2.L, cnnm2.S, cnnm1.L
